HIV Infections
Homo sapiens, Comparative Toxicogenomics Database

Identifier: MESH:D015658

Marker or mechanism genes (106):
- ADRB2 (adrenoceptor beta 2): PMID 27400929
- ALB (albumin): PMID 16903978
- ALYREF (Aly/REF export factor): PMID 15308739
- APOA1 (apolipoprotein A1): PMID 12646808
- ARAP3 (ArfGAP with RhoGAP domain, ankyrin repeat and PH domain 3): PMID 15308739
- ARHGAP4 (Rho GTPase activating protein 4): PMID 15308739
- ARHGDIA (Rho GDP dissociation inhibitor alpha): PMID 15308739
- ARHGDIB (Rho GDP dissociation inhibitor beta): PMID 15308739
- BAG3 (BAG cochaperone 3): PMID 17187345
- BAX (BCL2 associated X, apoptosis regulator): PMID 12878215
- BIRC2 (baculoviral IAP repeat containing 2): PMID 12878215
- BIRC3 (baculoviral IAP repeat containing 3): PMID 12878215
- CCL11 (C-C motif chemokine ligand 11): OMIM 609423
- CCL2 (C-C motif chemokine ligand 2): OMIM 609423
- CCL3 (C-C motif chemokine ligand 3): OMIM 609423
- CCL3L1 (C-C motif chemokine ligand 3 like 1): OMIM 609423
- CCL5 (C-C motif chemokine ligand 5): OMIM 609423
- CCR2 (C-C motif chemokine receptor 2): OMIM 609423
- CCR3 (C-C motif chemokine receptor 3): PMID 10202824
- CCR5 (C-C motif chemokine receptor 5): OMIM 609423
- CCT3 (chaperonin containing TCP1 subunit 3): PMID 15308739
- CCT5 (chaperonin containing TCP1 subunit 5): PMID 15308739
- CCT7 (chaperonin containing TCP1 subunit 7): PMID 15308739
- CD209 (CD209 molecule): PMID 15564514
- CD28 (CD28 molecule): PMID 7492435
- CDC42 (cell division cycle 42): PMID 15308739
- CDKN1A (cyclin dependent kinase inhibitor 1A): PMID 12878215
- CLIC1 (CLIC family member 1): PMID 15308739
- COPS6 (COP9 signalosome subunit 6): PMID 15308739
- CX3CR1 (C-X3-C motif chemokine receptor 1): OMIM 609423
- CXCL12 (C-X-C motif chemokine ligand 12): OMIM 609423
- CXCR1 (C-X-C motif chemokine receptor 1): OMIM 609423
- DDX1 (DEAD-box helicase 1): PMID 24183723
- DDX3X (DEAD-box helicase 3 X-linked): PMID 24183723
- DNAJC7 (DnaJ heat shock protein family (Hsp40) member C7): PMID 15308739
- EIF3B (eukaryotic translation initiation factor 3 subunit B): PMID 15308739
- EIF4A1 (eukaryotic translation initiation factor 4A1): PMID 15308739
- EIF4EBP1 (eukaryotic translation initiation factor 4E binding protein 1): PMID 15308739
- EIF6 (eukaryotic translation initiation factor 6): PMID 15308739
- EMG1 (EMG1 N1-specific pseudouridine methyltransferase): PMID 15308739
- FCER2 (Fc epsilon receptor II): PMID 11500085
- GADD45A (growth arrest and DNA damage inducible alpha): PMID 12878215
- GRPEL1 (GrpE like 1, mitochondrial): PMID 15308739
- GTF3A (general transcription factor IIIA): PMID 15308739
- HDGF (heparin binding growth factor): PMID 15308739
- HLA-B (major histocompatibility complex, class I, B): PMID 17496894
- HLA-C (major histocompatibility complex, class I, C): OMIM 609423
- HP (haptoglobin): PMID 16597321
- HSP90AA1 (heat shock protein 90 alpha family class A member 1): PMID 12878215
- HSP90AB1 (heat shock protein 90 alpha family class B member 1): PMID 15308739
- HSPA9 (heat shock protein family A (Hsp70) member 9): PMID 15308739
- HSPB1 (heat shock protein family B (small) member 1): PMID 12878215
- HSPD1 (heat shock protein family D (Hsp60) member 1): PMID 15308739
- HSPH1 (heat shock protein family H (Hsp110) member 1): PMID 15308739
- IFNG (interferon gamma): PMID 10202824
- IL10 (interleukin 10): PMID 10202824
- IL2 (interleukin 2): PMID 12878215
- IL2RA (interleukin 2 receptor subunit alpha): PMID 12878215
- ILF2 (interleukin enhancer binding factor 2): PMID 15308739
- IPO7 (importin 7): PMID 15308739
- KIR3DL1 (killer cell immunoglobulin like receptor, three Ig domains and long cytoplasmic tail 1): PMID 17496894
- KPNB1 (karyopherin subunit beta 1): PMID 15308739
- LYN (LYN proto-oncogene, Src family tyrosine kinase): PMID 15308739
- MAZ (MYC associated zinc finger protein): PMID 15308739
- MBL2 (mannose binding lectin 2): PMID 16960176
- MDM2 (MDM2 proto-oncogene): PMID 12878215
- NUP88 (nucleoporin 88): PMID 15308739
- NUTF2 (nuclear transport factor 2): PMID 15308739
- ODC1 (ornithine decarboxylase 1): PMID 12878215
- OGG1 (8-oxoguanine DNA glycosylase): PMID 29709520
- PPIB (peptidylprolyl isomerase B): PMID 15308739
- PRPF8 (pre-mRNA processing factor 8): PMID 15308739
- PSMA4 (proteasome 20S subunit alpha 4): PMID 15308739
- PSMA5 (proteasome 20S subunit alpha 5): PMID 15308739
- PSMA6 (proteasome 20S subunit alpha 6): PMID 15308739
- PSMB10 (proteasome 20S subunit beta 10): PMID 15308739
- PSMB4 (proteasome 20S subunit beta 4): PMID 15308739
- PSMC3 (proteasome 26S subunit, ATPase 3): PMID 15308739
- PSMC5 (proteasome 26S subunit, ATPase 5): PMID 15308739
- PSMD13 (proteasome 26S subunit, non-ATPase 13): PMID 15308739
- PSMD3 (proteasome 26S subunit, non-ATPase 3): PMID 15308739
- PSMD6 (proteasome 26S subunit, non-ATPase 6): PMID 15308739
- PSMD8 (proteasome 26S subunit, non-ATPase 8): PMID 15308739
- PSME1 (proteasome activator subunit 1): PMID 15308739
- PSME2 (proteasome activator subunit 2): PMID 15308739
- PSME3 (proteasome activator subunit 3): PMID 15308739
- PSME4 (proteasome activator subunit 4): PMID 15308739
- PTCH1 (patched 1): PMID 12878215
- RAB11B (RAB11B, member RAS oncogene family): PMID 15308739
- RAB32 (RAB32, member RAS oncogene family): PMID 15308739
- RAN (RAN, member RAS oncogene family): PMID 15308739
- RANBP1 (RAN binding protein 1): PMID 15308739
- SF3A3 (splicing factor 3a subunit 3): PMID 15308739
- SFPQ (splicing factor proline and glutamine rich): PMID 15308739
- SIGMAR1 (sigma receptor chaperone 1): PMID 16204638
- SIRT1 (sirtuin 1): PMID 19720090
- SLC11A1 (solute carrier family 11 member 1): PMID 16597321
- SNRPD3 (small nuclear ribonucleoprotein D3 polypeptide): PMID 15308739
- SRF (serum response factor): PMID 15308739
- SRSF1 (serine and arginine rich splicing factor 1): PMID 15308739
- SRSF9 (serine and arginine rich splicing factor 9): PMID 15308739
- TAF9 (TATA-box binding protein associated factor 9): PMID 15308739
- TLR3 (toll like receptor 3): OMIM 609423
- TNFRSF8 (TNF receptor superfamily member 8): PMID 8811349
- U2AF1 (U2 small nuclear RNA auxiliary factor 1): PMID 15308739
- YY1 (YY1 transcription factor): PMID 15308739

Therapeutic target genes (2):
- TRIM5 (tripartite motif containing 5): PMID 15249687
- SERPINA1 (serpin family A member 1): PMID 17448989
